Phenotype: increased circulating alanine transaminase level
Species: Mus musculus
Database: Mouse Genome Informatics, Mammalian Phenotype annotations of single-gene genotypes
Description: increased concentration in the blood of the enzyme which transfers amino groups from l-alanine to 2 ketoglutarate, or the reverse (from l-glutamate to pyruvate); serum concentration is increased in viral hepatitis and myocardial infarction
Identifier: MP:0002941
Synonyms: elevated circulating alanine transaminase level
Parent terms: is a abnormal circulating alanine transaminase level; is a increased circulating enzyme level

Genes whose perturbation gives this phenotype (393):
- 2010003K11Rik: 2010003K11Rik<em1Cya>/2010003K11Rik<em1Cya> PMID:35093589
- 4933428G20Rik: 4933428G20Rik<tm1.1(KOMP)Vlcg>/4933428G20Rik<tm1.1(KOMP)Vlcg>
- 4933430I17Rik: 4933430I17Rik<tm1b(EUCOMM)Wtsi>/4933430I17Rik<tm1b(EUCOMM)Wtsi>
- Aak1: Aak1<tm1b(EUCOMM)Hmgu>/Aak1<tm1b(EUCOMM)Hmgu>
- Aasdh: Aasdh<em1(IMPC)Tcp>/Aasdh<em1(IMPC)Tcp>
- Abcb11 (ATP-binding cassette, sub-family B member 11): Abcb11<tm1a(EUCOMM)Hmgu>/Abcb11<tm1a(EUCOMM)Hmgu>
- Abcb4: Abcb4<tm1Bor>/Abcb4<tm1Bor> PMID:11368757; Abcb4<tm1Bor>/Abcb4<tm1Bor> PMID:15930516; Abcb4<tm1Bor>/Abcb4<tm1Bor> PMID:25478810; 1 more
- Abcc2: Abcc2<tm2b(KOMP)Wtsi>/Abcc2<tm2b(KOMP)Wtsi>
- Abcg8: Abcg8<tm1b(KOMP)Wtsi>/Abcg8<tm1b(KOMP)Wtsi>
- Abi2 (abl interactor 2): Abi2<tm1b(EUCOMM)Wtsi>/Abi2<tm1b(EUCOMM)Wtsi>
- Acox1: Acox1<lampe1>/Acox1<lampe1> PMID:21760938
- Adipor1: Adipor1<tm1b(EUCOMM)Hmgu>/Adipor1<tm1b(EUCOMM)Hmgu>
- Adora2a: Adora2a<em1(IMPC)H>/Adora2a<em1(IMPC)H>
- Agl: Agl<tm1Geno>/Agl<tm1Geno> PMID:25092169; Agl<tm1a(EUCOMM)Wtsi>/Agl<tm1a(EUCOMM)Wtsi> PMID:24613482; Agl<tm1b(EUCOMM)Wtsi>/Agl<tm1b(EUCOMM)Wtsi>
- Agpat1: Agpat1<tm1.1(KOMP)Vlcg>/Agpat1<+>
- Ajap1: Ajap1<tm1b(EUCOMM)Hmgu>/Ajap1<tm1b(EUCOMM)Hmgu>
- Akap8l (A kinase anchor protein 8-like): Akap8l<em1(IMPC)J>/Akap8l<em1(IMPC)J>
- Alkbh6: Alkbh6<tm1b(EUCOMM)Hmgu>/Alkbh6<tm1b(EUCOMM)Hmgu>
- Als2cl: Als2cl<em1(IMPC)J>/Als2cl<em1(IMPC)J>
- Ank1: Ank1<ity16>/Ank1<ity16> PMID:23390527
- Antkmt (adenine nucleotide translocase lysine methyltransferase): Antkmt<tm1.1(KOMP)Vlcg>/Antkmt<tm1.1(KOMP)Vlcg>
- Anxa1: Anxa1<em1(IMPC)Ccpcz>/Anxa1<em1(IMPC)Ccpcz>
- Aoc1: Aoc1<tm1b(EUCOMM)Hmgu>/Aoc1<tm1b(EUCOMM)Hmgu>
- Ap4m1: Ap4m1<tm1b(EUCOMM)Wtsi>/Ap4m1<tm1b(EUCOMM)Wtsi>
- Apbb2: Apbb2<tm1.1(KOMP)Vlcg>/Apbb2<+>
- Apmap: Apmap<em1(IMPC)J>/Apmap<em1(IMPC)J>
- Apoc4 (apolipoprotein C-IV): Apoc4<tm1.1(KOMP)Mbp>/Apoc4<tm1.1(KOMP)Mbp>
- Apom: Apom<tm1.1(KOMP)Vlcg>/Apom<tm1.1(KOMP)Vlcg>
- Aptx: Aptx<tm1b(EUCOMM)Hmgu>/Aptx<tm1b(EUCOMM)Hmgu>
- Arhgap29: Arhgap29<em1(IMPC)J>/Arhgap29<+>
- Arhgef10: Arhgef10<tm1.1(KOMP)Vlcg>/Arhgef10<tm1.1(KOMP)Vlcg>
- Armc2: Armc2<tm1b(EUCOMM)Hmgu>/Armc2<+>
- Arpc5l: Arpc5l<tm1.1(KOMP)Vlcg>/Arpc5l<+>
- Arrdc1: Arrdc1<tm1.1(KOMP)Vlcg>/Arrdc1<tm1.1(KOMP)Vlcg>
- Art1: Art1<tm1b(EUCOMM)Wtsi>/Art1<tm1b(EUCOMM)Wtsi>
- Asah1: Asah1<tm1.2Geno>/Asah1<tm1.2Geno> PMID:29908121
- Asnsd1: Asnsd1<Gt(OST460318)Lex>/Asnsd1<Gt(OST460318)Lex> PMID:32638637
- Atf4: Atf4<tm1(KOMP)Mbp>/Atf4<+>
- Atg4b: Atg4b<tm1b(EUCOMM)Hmgu>/Atg4b<tm1b(EUCOMM)Hmgu>
- Atg9b: Atg9b<tm1b(KOMP)Mbp>/Atg9b<tm1b(KOMP)Mbp>
- Atp13a3: Atp13a3<em1(IMPC)J>/Atp13a3<em1(IMPC)J>
- Atp5mk: Atp5mk<tm1b(EUCOMM)Wtsi>/Atp5mk<tm1b(EUCOMM)Wtsi>
- Atp6v1b1: Atp6v1b1<tm1.1(KOMP)Vlcg>/Atp6v1b1<tm1.1(KOMP)Vlcg>
- Atp8b1: Atp8b1<em1(IMPC)Tcp>/Atp8b1<em1(IMPC)Tcp>
- Auh: Auh<em1(IMPC)Tcp>/Auh<em1(IMPC)Tcp>
- B4galt5: B4galt5<em1(IMPC)Tcp>/B4galt5<+>
- Babam1: Babam1<em1(IMPC)Ccpcz>/Babam1<em1(IMPC)Ccpcz>
- Bbs2: Bbs2<tm1.1Huss>/Bbs2<tm1.1Huss> PMID:32620959
- Bbs4: Bbs4<Gt1Nk>/Bbs4<Gt1Nk> PMID:16794820
- Bbs5: Bbs5<tm1b(EUCOMM)Wtsi>/Bbs5<tm1b(EUCOMM)Wtsi>
- Bbs7: Bbs7<tm1b(EUCOMM)Wtsi>/Bbs7<+>
- Bco1: Bco1<tm1Dnp>/Bco1<tm1Dnp> PMID:17855355
- Bcr: Bcr<tm1Hkp>/Bcr<tm1Hkp> PMID:7889565
- Bcs1l: Bcs1l<tm1.1Levp>/Bcs1l<tm1.1Levp> PMID:28424480
- Bhmt: Bhmt<tm1.2Zei>/Bhmt<tm1.2Zei> PMID:21878621
- Bloc1s2 (biogenesis of lysosomal organelles complex-1, subunit 2): Bloc1s2<tm1.1(KOMP)Mbp>/Bloc1s2<+>
- Bmal1: Bmal1<tm1Bra>/Bmal1<tm1Bra> PMID:16944268
- Bmp6: Bmp6<em1(IMPC)Ccpcz>/Bmp6<em1(IMPC)Ccpcz>
- Bnc1: Bnc1<em1(IMPC)H>/Bnc1<em1(IMPC)H>
- Bnip5: Bnip5<tm1.1(KOMP)Vlcg>/Bnip5<tm1.1(KOMP)Vlcg>
- Bpnt1: Bpnt1<tm1Yrk>/Bpnt1<tm1Yrk> PMID:23479625
- Bscl2: Bscl2<tm1b(EUCOMM)Hmgu>/Bscl2<tm1b(EUCOMM)Hmgu>
- Btrc: Btrc<tm1b(KOMP)Wtsi>/Btrc<tm1b(KOMP)Wtsi>
- Bysl: Bysl<em1(IMPC)Ccpcz>/Bysl<+>
- C1qc: C1qc<em1(IMPC)J>/C1qc<em1(IMPC)J>
- C1qtnf3: C1qtnf3<tm2b(EUCOMM)Wtsi>/C1qtnf3<tm2b(EUCOMM)Wtsi>
- C3: C3<tm1Crr>/C3<tm1Crr> PMID:19620784
- C5ar2: C5ar2<tm1Gdy>/C5ar2<tm1Gdy> PMID:19620784
- Cabcoco1: Cabcoco1<tm1a(KOMP)Wtsi>/Cabcoco1<tm1a(KOMP)Wtsi>
- Cacybp: Cacybp<tm1b(EUCOMM)Wtsi>/Cacybp<+>
- Cast: Cast<tm1.1(KOMP)Vlcg>/Cast<tm1.1(KOMP)Vlcg>
- Ccdc40: Ccdc40<em1(IMPC)J>/Ccdc40<em1(IMPC)J>
- Ccl25: Ccl25<em1(IMPC)H>/Ccl25<em1(IMPC)H>
- Ccl28: Ccl28<em1(IMPC)Ccpcz>/Ccl28<em1(IMPC)Ccpcz>
- Ccr2: Ccr2<tm1Ifc>/Ccr2<tm1Ifc> PMID:10751350
- Cd300ld2: Cd300ld2<em1(IMPC)Wtsi>/Cd300ld2<em1(IMPC)Wtsi>
- Cdan1: Cdan1<tm1b(KOMP)Wtsi>/Cdan1<+>
- Cdca5: Cdca5<tm1.1(KOMP)Vlcg>/Cdca5<+>
- Cdin1: Cdin1<em1(IMPC)J>/Cdin1<+>
- Cebpa: Cebpa<tm1Timc>/Cebpa<tm1Timc> PMID:20516642
- Ces1d: Ces1d<em1(IMPC)Mbp>/Ces1d<em1(IMPC)Mbp>
- Ces2a: Ces2a<tm1(KOMP)Vlcg>/Ces2a<tm1(KOMP)Vlcg> PMID:37059417
- Cfi: Cfi<tm1b(EUCOMM)Hmgu>/Cfi<tm1b(EUCOMM)Hmgu>
- Chd2: Chd2<tm1b(EUCOMM)Hmgu>/Chd2<tm1b(EUCOMM)Hmgu>
- Chfr: Chfr<tm1a(KOMP)Wtsi>/Chfr<tm1a(KOMP)Wtsi>
- Chic2: Chic2<tm1b(EUCOMM)Wtsi>/Chic2<+>
- Chmp4c: Chmp4c<tm1b(EUCOMM)Wtsi>/Chmp4c<tm1b(EUCOMM)Wtsi>
- Chst8: Chst8<tm1b(KOMP)Mbp>/Chst8<tm1b(KOMP)Mbp>
- Clca2: Clca2<em1(IMPC)Mbp>/Clca2<em1(IMPC)Mbp>
- Cldn13: Cldn13<em1(IMPC)J>/Cldn13<em1(IMPC)J>
- Clec4g (C-type lectin domain family 4, member g): Clec4g<tm1.1Fhe>/Clec4g<tm1.1Fhe> PMID:19632227
- Cnga3: Cnga3<tm1.1(KOMP)Vlcg>/Cnga3<tm1.1(KOMP)Vlcg>
- Cntn5: Cntn5<em1(IMPC)Mbp>/Cntn5<em1(IMPC)Mbp>
- Colgalt2: Colgalt2<tm1.1Hwei>/Colgalt2<tm1.1Hwei> PMID:30355948
- Comt: Comt<tm1b(EUCOMM)Wtsi>/Comt<tm1b(EUCOMM)Wtsi>
- Cox15: Cox15<tm1.1(KOMP)Vlcg>/Cox15<+>
- Cpe: Cpe<tm1b(EUCOMM)Hmgu>/Cpe<tm1b(EUCOMM)Hmgu>
- Cplx4: Cplx4<em1(IMPC)H>/Cplx4<em1(IMPC)H>
- Cpsf4l: Cpsf4l<em1(IMPC)J>/Cpsf4l<em1(IMPC)J>
- Crp: Crp<em1Wuy>/Crp<em1Wuy> PMID:34536564
- Csf3: Csf3<em1(IMPC)H>/Csf3<em1(IMPC)H>
- Cth: Cth<tm1Iish>/Cth<tm1Iish> PMID:20566639
- Ctr9: Ctr9<tm1b(EUCOMM)Wtsi>/Ctr9<+>
- Ctsa (cathepsin A): Ctsa<tm2b(EUCOMM)Hmgu>/Ctsa<tm2b(EUCOMM)Hmgu>
- Cxcl17: Cxcl17<tm1b(EUCOMM)Wtsi>/Cxcl17<tm1b(EUCOMM)Wtsi>
- Cxcl5: Cxcl5<em1(IMPC)Kmpc>/Cxcl5<em1(IMPC)Kmpc>
- Cyp1a: Cyp1a<tm1Dwn>/Cyp1a<tm1Dwn> PMID:17560947
- Cyp1a1: Cyp1a1<tm1.1Dwn>/Cyp1a1<tm1.1Dwn> PMID:19047483; Cyp1a1<tm1.1Dwn>/Cyp1a1<tm1.1Dwn> PMID:17560947; Cyp1a1<tm4.1Dwn>/Cyp1a1<tm4.1Dwn> PMID:19047483
- Cyp2b10: Cyp2b10<tm1a(KOMP)Wtsi>/Cyp2b10<tm1a(KOMP)Wtsi> PMID:36224745
- Cyp2c70: Cyp2c70<em1Utr>/Cyp2c70<em1Utr> PMID:31645370; Cyp2c70<em1Sjka>/Cyp2c70<em1Sjka> PMID:35934110
- D7Ertd443e: D7Ertd443e<tm2a(KOMP)Wtsi>/D7Ertd443e<tm2a(KOMP)Wtsi>
- Daam2: Daam2<tm1b(KOMP)Wtsi>/Daam2<tm1b(KOMP)Wtsi>
- Dach1: Dach1<tm1b(KOMP)Wtsi>/Dach1<+>
- Degs1: Degs1<Gt(OST368559)Lex>/Degs1<Gt(OST368559)Lex> PMID:17339025
- Dgat2l6: Dgat2l6<tm1b(KOMP)Wtsi>/Dgat2l6<tm1b(KOMP)Wtsi>
- Dguok: Dguok<tm1.1Anka>/Dguok<tm1.1Anka> PMID:31127938
- Dhrs2: Dhrs2<tm1a(KOMP)Wtsi>/Dhrs2<tm1a(KOMP)Wtsi>
- Dhrs7b: Dhrs7b<em1(IMPC)Mbp>/Dhrs7b<+>
- Dlec1: Dlec1<tm1b(EUCOMM)Wtsi>/Dlec1<tm1b(EUCOMM)Wtsi>
- Dmd: Dmd<em1(IMPC)Hmgu>/Dmd<em1(IMPC)Hmgu>; Dmd<em1(IMPC)Hmgu>/Y
- Dnm1l (dynamin 1-like): Dnm1l<Py>/Dnm1l<+> PMID:20585624
- Drc11 (dynein regulatory complex subunit 11): Iqca1<em1(IMPC)J>/Iqca1<em1(IMPC)J>
- Dym: Dym<em1(IMPC)Tcp>/Dym<em1(IMPC)Tcp>
- Eci3: Eci3<tm1b(EUCOMM)Wtsi>/Eci3<tm1b(EUCOMM)Wtsi>
- Eea1: Eea1<tm1b(EUCOMM)Hmgu>/Eea1<tm1b(EUCOMM)Hmgu>
- Eif4g1: Eif4g1<em1(IMPC)Hmgu>/Eif4g1<+>
- Elavl1: Elavl1<tm1b(EUCOMM)Hmgu>/Elavl1<+>
- Elp6: Elp6<em1(IMPC)J>/Elp6<+>
- Entpd5: Entpd5<tm1Rre>/Entpd5<tm1Rre> PMID:19176496
- Entpd6: Entpd6<tm1a(KOMP)Wtsi>/Entpd6<tm1a(KOMP)Wtsi>
- Epg5: Epg5<em1(IMPC)H>/Epg5<em1(IMPC)H>
- Erlin1: Erlin1<em1(IMPC)Tcp>/Erlin1<em1(IMPC)Tcp>
- Esrra: Esrra<tm1.1(KOMP)Vlcg>/Esrra<tm1.1(KOMP)Vlcg>
- Esyt3: Esyt3<tm1b(EUCOMM)Wtsi>/Esyt3<tm1b(EUCOMM)Wtsi>
- Faf1: Faf1<em1(IMPC)H>/Faf1<em1(IMPC)H>
- Faim: Faim<tm1Kplm>/Faim<tm1Kplm> PMID:19300454
- Fam199x: Fam199x<em1(IMPC)Mbp>/Fam199x<em1(IMPC)Mbp>
- Fam3a: Fam3a<em1Cya>/Fam3a<em1Cya> PMID:28562339
- Fbxo33: Fbxo33<tm1b(EUCOMM)Wtsi>/Fbxo33<tm1b(EUCOMM)Wtsi>
- Ffar2: Ffar2<tm1b(EUCOMM)Hmgu>/Ffar2<tm1b(EUCOMM)Hmgu>
- Ffar4: Ffar4<tm1Gdds>/Ffar4<tm1Gdds> PMID:22343897
- Fhip2b: Fhip2b<em1Wwan>/Fhip2b<em1Wwan> PMID:32289885
- Fkrp: Fkrp<tm1Itl>/Fkrp<tm1Itl> PMID:20675713
- Folr1: Folr1<tm1.1(KOMP)Vlcg>/Folr1<+>
- Foxd2: Foxd2<em1(IMPC)Hmgu>/Foxd2<em1(IMPC)Hmgu>
- Gba1: Gba1<tm1Rlp>/Gba1<tm1Rlp> PMID:11994410
- Gc: Gc<tm1.1(KOMP)Vlcg>/Gc<tm1.1(KOMP)Vlcg>
- Gclm: Gclm<tm1Tjka>/Gclm<tm1Tjka> PMID:17584759
- Ggnbp2: Ggnbp2<tm1b(KOMP)Wtsi>/Ggnbp2<+>
- Ghrhr: Ghrhr<tm1.1(KOMP)Vlcg>/Ghrhr<+>
- Glmp: Glmp<Gt(P084H04)Wrst>/Glmp<Gt(P084H04)Wrst> PMID:24487409
- Glrb: Glrb<em1(IMPC)Tcp>/Glrb<+>
- Gm26330 (predicted gene, 26330): Gm26330<em1Liuq>/Gm26330<em1Liuq> PMID:37329887
- Gnmt: Gnmt<tm1Ymac>/Gnmt<tm1Ymac> PMID:17937387
- Golga3: Golga3<tm1b(EUCOMM)Hmgu>/Golga3<tm1b(EUCOMM)Hmgu>
- Gpat3: Gpat3<tm1Reg>/Gpat3<tm1Reg> PMID:24714397
- Gpbar1: Gpbar1<tm1.1(KOMP)Vlcg>/Gpbar1<tm1.1(KOMP)Vlcg>
- Gpr146: Gpr146<em1(IMPC)H>/Gpr146<em1(IMPC)H>
- Gpr22 (G protein-coupled receptor 22): Gpr22<tm1b(KOMP)Wtsi>/Gpr22<tm1b(KOMP)Wtsi>
- Gpr63: Gpr63<tm1.1(KOMP)Vlcg>/Gpr63<tm1.1(KOMP)Vlcg>
- Gpr84: Gpr84<tm1.1(KOMP)Vlcg>/Gpr84<tm1.1(KOMP)Vlcg>
- Gria2: Gria2<em1(IMPC)H>/Gria2<+>
- Grtp1: Grtp1<tm1b(EUCOMM)Hmgu>/Grtp1<tm1b(EUCOMM)Hmgu>
- Gsta4: Gsta4<tm1Pzim>/Gsta4<tm1Pzim> PMID:14761685
- H1f8: H1f8<tm1b(KOMP)Wtsi>/H1f8<tm1b(KOMP)Wtsi>
- Hadha: Hadha<tm1Jib>/Hadha<tm1Jib> PMID:11390422
- Hdac11: Hdac11<em1(IMPC)Kmpc>/Hdac11<em1(IMPC)Kmpc>
- Hddc3: Hddc3<tm1.1(KOMP)Vlcg>/Hddc3<tm1.1(KOMP)Vlcg>
- Hgsnat (heparan-alpha-glucosaminide N-acetyltransferase): Hgsnat<tm1a(EUCOMM)Wtsi>/Hgsnat<tm1a(EUCOMM)Wtsi> PMID:27491071
- Hint2: Hint2<tm1.1Geno>/Hint2<tm1.1Geno> PMID:22961760
- Hipk3: Hipk3<tm1b(EUCOMM)Hmgu>/Hipk3<tm1b(EUCOMM)Hmgu>
- Hivep1: Hivep1<tm1(KOMP)Mbp>/Hivep1<+>
- Hmgcs1: Hmgcs1<em1(IMPC)J>/Hmgcs1<+>
- Hmox1: Hmox1<tm1Mlee>/Hmox1<tm1Mlee> PMID:19706490
- Hnf1a: Hnf1a<tm1Mya>/Hnf1a<tm1Mya> PMID:8598044; Hnf1a<tm2Mya>/Hnf1a<tm2Mya> PMID:8598044
- Hs3st3a1: Hs3st3a1<tm1(KOMP)Vlcg>/Hs3st3a1<tm1(KOMP)Vlcg>
- Hsf4: Hsf4<tm1b(KOMP)Wtsi>/Hsf4<tm1b(KOMP)Wtsi>
- Ier3ip1: Ier3ip1<em1(IMPC)J>/Ier3ip1<+>
- Ifnar1: Ifnar1<tm1Agt>/Ifnar1<tm1Agt> PMID:16985170
- Ifng: Ifng<tm1Yiw>/Ifng<tm1Yiw> PMID:11864749
- Iigp1c: Iigp1c<em1Btlr>/Iigp1c<em1Btlr> PMID:35842425
- Il18bp: Il18bp<tm1.1(KOMP)Vlcg>/Il18bp<tm1.1(KOMP)Vlcg> PMID:29295842
- Il20: Il20<em1(IMPC)Mbp>/Il20<em1(IMPC)Mbp>
- Il20ra: Il20ra<tm1.1(KOMP)Vlcg>/Il20ra<tm1.1(KOMP)Vlcg>
- Il20rb: Il20rb<tm1b(KOMP)Wtsi>/Il20rb<tm1b(KOMP)Wtsi>; Il20rb<em2(IMPC)Mbp>/Il20rb<em2(IMPC)Mbp>
- Il22: Il22<tm1Flv>/Il22<tm1Flv> PMID:17919941
- Il23r: Il23r<tm2a(EUCOMM)Wtsi>/Il23r<tm2a(EUCOMM)Wtsi>
- Il27ra: Il27ra<tm1Mak>/Il27ra<tm1Mak> PMID:15004160
- Il9: Il9<em1(IMPC)Mbp>/Il9<em1(IMPC)Mbp>
- Impg2: Impg2<em1(IMPC)Mbp>/Impg2<em1(IMPC)Mbp>
- Ing2: Ing2<tm1.1(KOMP)Vlcg>/Ing2<+>
- Insyn2b (inhibitory synaptic factor family member 2B): Insyn2b<em1(IMPC)J>/Insyn2b<em1(IMPC)J>
- Itgal: Itgal<em1(IMPC)H>/Itgal<em1(IMPC)H>
- Itgb6: Itgb6<em1(IMPC)Ccpcz>/Itgb6<em1(IMPC)Ccpcz>
- Kbtbd2: Kbtbd2<m1Btlr>/Kbtbd2<m1Btlr> PMID:27708159
- Kbtbd8: Kbtbd8<em1(IMPC)Tcp>/Kbtbd8<em1(IMPC)Tcp>
- Kcnab3: Kcnab3<tm1.1(KOMP)Vlcg>/Kcnab3<tm1.1(KOMP)Vlcg>
- Kcnb2: Kcnb2<em1(IMPC)J>/Kcnb2<em1(IMPC)J>
- Kcne1: Kcne1<tm1b(EUCOMM)Hmgu>/Kcne1<tm1b(EUCOMM)Hmgu>
- Klf14: Klf14<tm1.1(KOMP)Vlcg>/Klf14<tm1.1(KOMP)Vlcg>
- Klk13: Klk13<em1(IMPC)Ccpcz>/Klk13<em1(IMPC)Ccpcz>
- Klrc1 (killer cell lectin-like receptor subfamily C, member 1): Klrc1<tm1Mmka>/Klrc1<tm1Mmka> PMID:25251060
- Kpna1: Kpna1<tm1.2Yyo>/Kpna1<tm1.2Yyo> PMID:21371262
- Krit1 (KRIT1, ankyrin repeat containing): Krit1<tm1.1(KOMP)Vlcg>/Krit1<+>
- Krt17: Krt17<tm1.1(KOMP)Vlcg>/Krt17<+>
- Lama1: Lama1<tm2b(EUCOMM)Hmgu>/Lama1<+>
- Lats1: Lats1<em1(IMPC)H>/Lats1<em1(IMPC)H>
- Lclat1: Lclat1<em1(IMPC)Mbp>/Lclat1<em1(IMPC)Mbp>
- Ldlr (low density lipoprotein receptor): Ldlr<tm1Her>/Ldlr<tm1Her> PMID:21690266
- Ldlrad4: Ldlrad4<tm1b(EUCOMM)Wtsi>/Ldlrad4<tm1b(EUCOMM)Wtsi>
- Lepr: Lepr<tm1b(EUCOMM)Wtsi>/Lepr<tm1b(EUCOMM)Wtsi>
- Leprotl1: Leprotl1<tm1b(EUCOMM)Hmgu>/Leprotl1<tm1b(EUCOMM)Hmgu>
- Lgals3: Lgals3<tm1Ftl>/Lgals3<tm1Ftl> PMID:17029217
- Liat1: Liat1<tm1.1(KOMP)Vlcg>/Liat1<tm1.1(KOMP)Vlcg>
- Lif: Lif<tm1Stw>/Lif<tm1Stw> PMID:15702085
- Lmna: Lmna<em1Fenz>/Lmna<+> PMID:36583724
- Lpar6: Lpar6<tm1.1(KOMP)Vlcg>/Lpar6<tm1.1(KOMP)Vlcg>
- Lrig3: Lrig3<em1(IMPC)Ccpcz>/Lrig3<em1(IMPC)Ccpcz>
- Lrrc56: Lrrc56<em1(IMPC)Tcp>/Lrrc56<em1(IMPC)Tcp>
- Lsm8 (LSM8 homolog, U6 small nuclear RNA associated): Lsm8<em1(IMPC)Mbp>/Lsm8<+>
- Ltap1: 4933434E20Rik<tm1a(EUCOMM)Wtsi>/4933434E20Rik<+>
- Luc7l3: Luc7l3<em1(IMPC)J>/Luc7l3<+>
- Lum: Lum<tm1.1(KOMP)Vlcg>/Lum<+>
- Lyz3 (lysozyme 3): Lyz3<tm1(KOMP)Vlcg>/Lyz3<tm1(KOMP)Vlcg>
- Macir: Macir<tm1.1(KOMP)Vlcg>/Macir<+>
- Mc4r: Mc4r<tm1Lowl>/Mc4r<tm1Lowl> PMID:21906580; Mc4r<tm1Matsu>/Mc4r<tm1Matsu> PMID:31990961
- Mcidas: Mcidas<em2(IMPC)Tcp>/Mcidas<em2(IMPC)Tcp>
- Med12l: Med12l<em1(IMPC)J>/Med12l<em1(IMPC)J>
- Mei4: Mei4<em1(IMPC)Mbp>/Mei4<em1(IMPC)Mbp>
- Mfsd1: Mfsd1<tm1a(KOMP)Wtsi>/Mfsd1<tm1a(KOMP)Wtsi> PMID:31661432
- Mhdabap21: Mhdabap21/Mhdabap21 PMID:22527485
- Mir122: Mir122<tm1.1Kgh>/Mir122<tm1.1Kgh> PMID:22820288; Mir122<tm1.1Apts>/Mir122<tm1.1Apts> PMID:22820290
- Miso1: E130311K13Rik<em1(IMPC)J>/E130311K13Rik<em1(IMPC)J>
- Mlh1: Mlh1<tm1b(EUCOMM)Hmgu>/Mlh1<tm1b(EUCOMM)Hmgu>
- Mmaa (methylmalonic aciduria (cobalamin deficiency) type A): Mmaa<em1(IMPC)J>/Mmaa<em1(IMPC)J>
- Morc3: Morc3<tm1b(EUCOMM)Hmgu>/Morc3<+>
- mpc131H: mpc131H/mpc131H PMID:27534441
- Mpv17 (MpV17 mitochondrial inner membrane protein): Mpv17/Mpv17 PMID:18818194
- Mrps34: Mrps34<m1Anu>/Mrps34<m1Anu> PMID:25816300
- Ms4a12: Ms4a12<em1(IMPC)Mbp>/Ms4a12<em1(IMPC)Mbp>
- Mst1r: Mst1r<tm2(Mst1r*)Sew>/Mst1r<tm2(Mst1r*)Sew> PMID:17008558
- mt-Tl1: mt-Tl1<m1Jiha> PMID:35998911
- Mta2: Mta2<tm1.1Yzha>/Mta2<tm1.1Yzha> PMID:18353770
- Nck1: Nck1<tm1b(EUCOMM)Wtsi>/Nck1<tm1b(EUCOMM)Wtsi>
- Ncoa5: Ncoa5<tm1Hxia>/Ncoa5<+> PMID:24332041
- Nefh: Nefh<tm1.1(KOMP)Vlcg>/Nefh<tm1.1(KOMP)Vlcg>
- Nfe2l2: Nfe2l2<tm1Mym>/Nfe2l2<tm1Mym> PMID:18395094
- Nhlh2: Nhlh2<tm1b(KOMP)Mbp>/Nhlh2<tm1b(KOMP)Mbp>
- Nkx2-6: Nkx2-6<em1(IMPC)H>/Nkx2-6<em1(IMPC)H>
- Noc4l: Noc4l<em1(IMPC)J>/Noc4l<+>
- Nr0b2: Nr0b2<tm1Rus>/Nr0b2<tm1Rus> PMID:12062084
- Nr1d2: Nr1d2<em1(IMPC)Mbp>/Nr1d2<em1(IMPC)Mbp>
- Nr1h3 (nuclear receptor subfamily 1, group H, member 3): Nr1h3<tm1.1Gstr>/Nr1h3<tm1.1Gstr> PMID:11238557; Nr1h3<tm1Djm>/Nr1h3<tm1Djm> PMID:9630215; Nr1h3<tm1.1(KOMP)Vlcg>/Nr1h3<tm1.1(KOMP)Vlcg>
- Nr1h4: Nr1h4<tm1Gonz>/Nr1h4<tm1Gonz> PMID:18820241; Nr1h4<tm1.1Mbj>/Nr1h4<tm1.1Mbj> PMID:23700488
- Nsun5: Nsun5<tm2b(EUCOMM)Wtsi>/Nsun5<tm2b(EUCOMM)Wtsi>
- Ntaq1: Ntaq1<tm1.1(KOMP)Vlcg>/Ntaq1<tm1.1(KOMP)Vlcg>
- Ociad2: Ociad2<em1(IMPC)Tcp>/Ociad2<em1(IMPC)Tcp>
- Oma1: Oma1<tm1Otin>/Oma1<tm1Otin> PMID:22433842
- Orm2: Orm2<em1Bcgen>/Orm2<em1Bcgen> PMID:36050503; Orm2<em1Bcgen>/Orm2<+> PMID:36050503
- Otc: Otc<em1(IMPC)Tcp>/Otc<+>
- P2ry14: P2ry14<em1(IMPC)H>/P2ry14<em1(IMPC)H>
- Pacsin1 (protein kinase C and casein kinase substrate in neurons 1): Pacsin1<em1(IMPC)H>/Pacsin1<em1(IMPC)H>
- Padi2: Padi2<tm1b(KOMP)Wtsi>/Padi2<+>
- Pafah2: Pafah2<tm1Arai>/Pafah2<tm1Arai> PMID:18024956
- Pcsk2: Pcsk2<em1(IMPC)H>/Pcsk2<+>
- Pgbd5: Pgbd5<em1(IMPC)Tcp>/Pgbd5<em1(IMPC)Tcp>
- Pgrmc1: Pgrmc1<em1Ejho>/Pgrmc1<em1Ejho> PMID:30356113
- Phf8: Phf8<tm1dIcs>/Phf8<tm1dIcs>
- Phkb: Phkb<em1(IMPC)J>/Phkb<em1(IMPC)J>
- Phyh: Phyh<tm1Safe>/Phyh<tm1Safe> PMID:19004801
- Piezo1: Piezo1<tm1b(KOMP)Wtsi>/Piezo1<+>
- Pilra (paired immunoglobin-like type 2 receptor alpha): Pilra<tm1Osb>/Pilra<tm1Osb> PMID:23142774
- Pip: Pip<em1(IMPC)Mbp>/Pip<em1(IMPC)Mbp>
- Plaat3: Plaat3<tm1.1Hsul>/Plaat3<tm1.1Hsul> PMID:19136964
- Plekhm1: Plekhm1<tm1b(EUCOMM)Hmgu>/Plekhm1<tm1b(EUCOMM)Hmgu>
- Plscr5 (phospholipid scramblase family, member 5): Plscr5<em1(IMPC)J>/Plscr5<em1(IMPC)J>
- Pon3: Pon3<tm1Dmsh>/Pon3<tm1Dmsh> PMID:25477283
- Ppox: Ppox<em1(IMPC)J>/Ppox<+>
- Ppp1r15a: Ppp1r15a<em2(IMPC)H>/Ppp1r15a<em2(IMPC)H>
- Ppp1r9b: Ppp1r9b<tm1.1(KOMP)Vlcg>/Ppp1r9b<tm1.1(KOMP)Vlcg>
- Pramel1: Pramel1<em1(IMPC)Tcp>/Pramel1<em1(IMPC)Tcp>
- Prkaa2: Prkaa2<tm1b(EUCOMM)Hmgu>/Prkaa2<tm1b(EUCOMM)Hmgu>
- Prkab1: Prkab1<tm1b(KOMP)Wtsi>/Prkab1<tm1b(KOMP)Wtsi>
- Prkacb: Prkacb<em1(IMPC)H>/Prkacb<+>
- Prkcz: Prkcz<tm1a(EUCOMM)Wtsi>/Prkcz<tm1a(EUCOMM)Wtsi>
- Prkd2: Prkd2<em1(IMPC)Hmgu>/Prkd2<em1(IMPC)Hmgu>
- Prl7b1: Prl7b1<tm1.1(KOMP)Vlcg>/Prl7b1<tm1.1(KOMP)Vlcg>
- Prom2 (prominin 2): Prom2<tm1.1(KOMP)Vlcg>/Prom2<+>
- Prox1: Prox1<tm1Gco>/Prox1<+> PMID:16170315
- Pygl: Pygl<tm1a(KOMP)Wtsi>/Pygl<tm1a(KOMP)Wtsi> PMID:31701076
- Rab23: Rab23<tm1b(EUCOMM)Wtsi>/Rab23<+>
- Retnlg (resistin like gamma): Retnlg<em1(IMPC)J>/Retnlg<em1(IMPC)J>
- Rhbdd3: Rhbdd3<tm1Caox>/Rhbdd3<tm1Caox> PMID:23610400
- Rhbdl1: Rhbdl1<tm1.1(KOMP)Vlcg>/Rhbdl1<+>
- Riok2: Riok2<tm1b(KOMP)Wtsi>/Riok2<+>
- Rnasek: Rnasek<tm1b(EUCOMM)Wtsi>/Rnasek<+>
- Rnf10: Rnf10<em1(IMPC)Mbp>/Rnf10<em1(IMPC)Mbp>
- Rnf168: Rnf168<em1(IMPC)H>/Rnf168<em1(IMPC)H>; Rnf168<tm2b(EUCOMM)Hmgu>/Rnf168<tm2b(EUCOMM)Hmgu>
- Rnf208: Rnf208<em1(IMPC)Ccpcz>/Rnf208<em1(IMPC)Ccpcz>
- Rnps1: Rnps1<em1(IMPC)Hmgu>/Rnps1<+>
- Rp9: Rp9<tm1b(EUCOMM)Wtsi>/Rp9<tm1b(EUCOMM)Wtsi>
- Rrp8: Rrp8<tm1.1(KOMP)Vlcg>/Rrp8<+>
- Saa3 (serum amyloid A 3): Saa3<tm1.1(KOMP)Vlcg>/Saa3<tm1.1(KOMP)Vlcg>
- Scamp5: Scamp5<tm1.1(KOMP)Vlcg>/Scamp5<+>
- Sdsl: Sdsl<tm1b(EUCOMM)Hmgu>/Sdsl<tm1b(EUCOMM)Hmgu>
- Sec31a: Sec31a<em3(IMPC)H>/Sec31a<+>
- Sec63: Sec63<tm1b(EUCOMM)Hmgu>/Sec63<+>
- Sel1l3: Sel1l3<em1(IMPC)J>/Sel1l3<em1(IMPC)J>
- Septin14: Septin14<em1(IMPC)Tcp>/Septin14<em1(IMPC)Tcp>
- Setd6: Setd6<tm1.1(KOMP)Mbp>/Setd6<tm1.1(KOMP)Mbp>
- Sfswap (splicing factor SWAP): Sfswap<em1(IMPC)J>/Sfswap<+>
- Sh3bp2: Sh3bp2<tm1b(KOMP)Wtsi>/Sh3bp2<tm1b(KOMP)Wtsi>
- Sh3gl2: Sh3gl2<tm1b(EUCOMM)Wtsi>/Sh3gl2<tm1b(EUCOMM)Wtsi>
- Sidt2: Sidt2<tm1.1Hzha>/Sidt2<tm1.1Hzha> PMID:27233614
- Sik3: Sik3<tm1Htake>/Sik3<tm1Htake> PMID:22662228
- Sirpb1a: Sirpb1a<em1(IMPC)Wtsi>/Sirpb1a<em1(IMPC)Wtsi>
- Sirt3: Sirt3<tm1b(EUCOMM)Wtsi>/Sirt3<tm1b(EUCOMM)Wtsi>
- Ska2 (spindle and kinetochore associated complex subunit 2): Ska2<tm1b(KOMP)Wtsi>/Ska2<+>
- Slc25a18: Slc25a18<tm1b(KOMP)Wtsi>/Slc25a18<tm1b(KOMP)Wtsi>
- Slc26a1: Slc26a1<tm1Mark>/Slc26a1<tm1Mark> PMID:20160351
- Slc29a3: Slc29a3<em1(IMPC)Wtsi>/Slc29a3<em1(IMPC)Wtsi>
- Slc38a12: Tmem104<tm1.1(KOMP)Vlcg>/Tmem104<tm1.1(KOMP)Vlcg>
- Slc39a14: Slc39a14<tm1Lex>/Slc39a14<tm1Lex> PMID:22374166
- Slc47a2: Slc47a2<tm1.1(KOMP)Vlcg>/Slc47a2<tm1.1(KOMP)Vlcg>
- Slc50a1: Slc50a1<tm1.1(KOMP)Vlcg>/Slc50a1<tm1.1(KOMP)Vlcg>
- Slc5a10: Slc5a10<tm1Csk>/Slc5a10<tm1Csk> PMID:23451068
- Slc9a9: Slc9a9<em1(IMPC)J>/Slc9a9<em1(IMPC)J>
- Slco1b2: Slco1b2<tm1Cdk>/Slco1b2<tm1Cdk> PMID:18296417
- Slco3a1: Slco3a1<em1Smoc>/Slco3a1<em1Smoc> PMID:30063921
- Slitrk1: Slitrk1<tm1.1(KOMP)Vlcg>/Slitrk1<tm1.1(KOMP)Vlcg>
- Snapin: Snapin<tm1.1(KOMP)Vlcg>/Snapin<+>
- Snd1: Snd1<em1(IMPC)Tcp>/Snd1<+>
- Sox17: Sox17<tm1Ysk>/Sox17<+> PMID:23293295
- Sp5: Sp5<tm1b(KOMP)Wtsi>/Sp5<tm1b(KOMP)Wtsi>
- Spink12: Spink12<em1(IMPC)J>/Spink12<em1(IMPC)J>
- Spred1: Spred1<em1(IMPC)Ccpcz>/Spred1<em1(IMPC)Ccpcz>
- Srxn1: Srxn1<tm1Mtol>/Srxn1<tm1Mtol> PMID:21083423
- St6galnac2: St6galnac2<tm1.1Cfg>/St6galnac2<tm1.1Cfg> PMID:23118208
- Stim1: Stim1<tm3Ics>/Stim1<+> PMID:30576443
- Stk3: Stk3<em1(IMPC)H>/Stk3<em1(IMPC)H>
- Stk35: Stk35<em1(IMPC)J>/Stk35<em1(IMPC)J>
- Stoml2: Stoml2<tm1(KOMP)Vlcg>/Stoml2<tm1(KOMP)Vlcg>
- Stt3b: Stt3b<em1(IMPC)J>/Stt3b<+>
- Stx16: Stx16<tm1b(KOMP)Wtsi>/Stx16<tm1b(KOMP)Wtsi>
- Susd6: Susd6<tm1b(KOMP)Wtsi>/Susd6<tm1b(KOMP)Wtsi>
- Syn3: Syn3<tm1.1(KOMP)Vlcg>/Syn3<tm1.1(KOMP)Vlcg>
- Tanc1 (tetratricopeptide repeat, ankyrin repeat and coiled-coil containing 1): Tanc1<em1(IMPC)Tcp>/Tanc1<em1(IMPC)Tcp>
- Tbc1d22a: Tbc1d22a<tm1b(KOMP)Wtsi>/Tbc1d22a<tm1b(KOMP)Wtsi>
- Tenm1: Tenm1<em1(IMPC)Tcp>/Y
- Terb1: Terb1<tm1b(KOMP)Mbp>/Terb1<+>
- Tesk1: Tesk1<em1(IMPC)J>/Tesk1<em1(IMPC)J>
- Tex2: Tex2<tm1.1(KOMP)Vlcg>/Tex2<tm1.1(KOMP)Vlcg>
- Tex261: Tex261<tm1b(EUCOMM)Wtsi>/Tex261<tm1b(EUCOMM)Wtsi>
- Tgfb1 (transforming growth factor, beta 1): Tgfb1<tm1Doe>/Tgfb1<tm1Doe> PMID:11342667
- Thbs1: Thbs1<tm1.1(KOMP)Vlcg>/Thbs1<tm1.1(KOMP)Vlcg>
- Tigd3: Tigd3<em1(IMPC)J>/Tigd3<em1(IMPC)J>
- Timm50: Timm50<tm1b(EUCOMM)Wtsi>/Timm50<+>
- Timmdc1: Timmdc1<tm1b(EUCOMM)Wtsi>/Timmdc1<+>
- Tiparp: Tiparp<Gt(ROSA)79Sor>/Tiparp<Gt(ROSA)79Sor> PMID:25975270
- Tm6sf2: Tm6sf2<tm1a(KOMP)Wtsi>/Tm6sf2<tm1a(KOMP)Wtsi> PMID:27013658; Tm6sf2<tm1b(KOMP)Wtsi>/Tm6sf2<tm1b(KOMP)Wtsi>
- Tmem121b: Tmem121b<em1(IMPC)Tcp>/Tmem121b<em1(IMPC)Tcp>
- Tmem145 (transmembrane protein 145): Tmem145<em1(IMPC)Mbp>/Tmem145<em1(IMPC)Mbp>
- Tmprss2: Tmprss2<em1(IMPC)Ccpcz>/Tmprss2<em1(IMPC)Ccpcz>
- Tnfsf10: Tnfsf10<tm1b(KOMP)Wtsi>/Tnfsf10<tm1b(KOMP)Wtsi>
- Tnip1: Tnip1<tm1b(EUCOMM)Hmgu>/Tnip1<tm1b(EUCOMM)Hmgu>
- Trafd1: Trafd1<tm1Ayos>/Trafd1<tm1Ayos> PMID:18849341
- Trappc8: Trappc8<em1(IMPC)Tcp>/Trappc8<+>
- Trim16: Trim16<em1(IMPC)Tcp>/Trim16<em1(IMPC)Tcp>
- Trpm2: Trpm2<em1(IMPC)H>/Trpm2<em1(IMPC)H>
- Tspan18: Tspan18<tm1.1(KOMP)Vlcg>/Tspan18<tm1.1(KOMP)Vlcg>
- Tulp3: Tulp3<tm1b(EUCOMM)Hmgu>/Tulp3<+>
- Tysnd1: Tysnd1<tm1.1Arte>/Tysnd1<tm1.1Arte> PMID:23459139
- Uaca: Uaca<tm1Kiy>/Uaca<tm1Kiy> PMID:19637241
- Ube2o: Ube2o<tm1.1(KOMP)Mbp>/Ube2o<+>
- Ubn1: Ubn1<em1(IMPC)J>/Ubn1<em1(IMPC)J>
- Ubxn10: Ubxn10<tm1b(EUCOMM)Wtsi>/Ubxn10<tm1b(EUCOMM)Wtsi>
- Ugcg: Ugcg<em1(IMPC)H>/Ugcg<+>
- Unc93b1: Unc93b1<tm1.1Kmiy>/Unc93b1<tm1.1Kmiy> PMID:21683627
- Usp54: Usp54<tm1b(KOMP)Wtsi>/Usp54<tm1b(KOMP)Wtsi>
- Vgf: Vgf<em1(IMPC)H>/Vgf<em1(IMPC)H>
- Vps13c: Vps13c<tm1b(EUCOMM)Hmgu>/Vps13c<tm1b(EUCOMM)Hmgu>
- Vrk1 (vaccinia related kinase 1): Vrk1<em1(IMPC)Mbp>/Vrk1<+>
- Vsig4 (V-set and immunoglobulin domain containing 4): Vsig4<tm1b(EUCOMM)Hmgu>/Y
- Wars1: Wars1<tm1b(EUCOMM)Hmgu>/Wars1<+>
- Wee1: Wee1<tm1b(EUCOMM)Wtsi>/Wee1<+>
- Xk: Xk<tm1b(KOMP)Mbp>/Xk<tm1b(KOMP)Mbp>
- Yod1: Yod1<tm1bNarl>/Yod1<tm1bNarl>
- Ythdf3: Ythdf3<em1(IMPC)Mbp>/Ythdf3<em1(IMPC)Mbp>
- Zbtb43: Zbtb43<tm1b(KOMP)Mbp>/Zbtb43<tm1b(KOMP)Mbp>
- Zc3h11a (zinc finger CCCH type containing 11A): Zc3h11a<em1(IMPC)Mbp>/Zc3h11a<+>
- Zc3h12d: Zc3h12d<tm1b(EUCOMM)Hmgu>/Zc3h12d<tm1b(EUCOMM)Hmgu>
- Zdhhc13: Zdhhc13<skc4>/Zdhhc13<skc4> PMID:20548961
- Zfp383 (zinc finger protein 383): Zfp383<em1(IMPC)Wtsi>/Zfp383<em1(IMPC)Wtsi>
